Set: Phosphoglucomutase deficiency
Species: Homo sapiens
Database: Enrichr library Rare Diseases AutoRIF Gene Lists
Set type: genes associated with a disease
Resource: https://amp.pharm.mssm.edu/geneshot/

Genes (37):
PGM2, FAS, GLO1, AK2, ABO, ALDH2, CAPS, PGM3, PSCA, PMM1, HP, GPT2, GALT, GYS1, C6, RBCK1, IGLL1, DOCK8, PGM1, GYG1, SRI, RNF168, GDA, G6PD, FST,
STAT3, SLC37A4, CD4, TCF3, IGFBP3, MPI, GPI, TF, ADA, SPEG, GAL, ACTB
